Organism: Homo sapiens
Source: Enrichr library lncHUB lncRNA Co-Expression
Set type: genes whose expression correlates most with the named gene across public RNA-seq samples
Resource: https://amp.pharm.mssm.edu/lnchub/

Genes (100):
- ARGFX (arginine-fifty homeobox)
- ARID3B (AT-rich interaction domain 3B)
- ATAD3B (ATPase family AAA domain containing 3B)
- C19orf85 (chromosome 19 open reading frame 85)
- CDC25A (cell division cycle 25A)
- CDX4 (caudal type homeobox 4)
- CRIPTO (cripto, EGF-CFC family member)
- DCAF4 (DDB1 and CUL4 associated factor 4)
- DND1 (DND microRNA-mediated repression inhibitor 1)
- DNMT3B (DNA methyltransferase 3 beta)
- DNMT3L (DNA methyltransferase 3 like)
- DPPA2 (developmental pluripotency associated 2)
- DPPA3 (developmental pluripotency associated 3)
- DPPA4 (developmental pluripotency associated 4)
- DPPA5 (developmental pluripotency associated 5)
- FBXO36 (F-box protein 36)
- FOXH1 (forkhead box H1)
- FRAT2 (FRAT regulator of Wnt signaling pathway 2)
- GBX2 (gastrulation brain homeobox 2)
- GDF3 (growth differentiation factor 3)
- GPR19 (G protein-coupled receptor 19)
- HES3 (hes family bHLH transcription factor 3)
- HESX1 (HESX homeobox 1)
- HOXB1 (homeobox B1)
- HUS1 (HUS1 checkpoint clamp component)
- HYAL4 (hyaluronidase 4)
- IGF2BP1 (insulin like growth factor 2 mRNA binding protein 1)
- JARID2 (jumonji and AT-rich interaction domain containing 2)
- KHDC1L (KH domain containing 1 like)
- KLF17 (KLF transcription factor 17)
- KLF18 (KLF transcription factor 18)
- KLRG2 (killer cell lectin like receptor G2)
- L1TD1 (LINE1 type transposase domain containing 1)
- LIN28A (lin-28 RNA binding posttranscriptional regulator A)
- LIN28B (lin-28 RNA binding posttranscriptional regulator B)
- MAD2L2 (mitotic arrest deficient 2 like 2)
- MBD3L2 (methyl-CpG binding domain protein 3 like 2)
- MBD3L2B (methyl-CpG binding domain protein 3 like 2B)
- MBD3L3 (methyl-CpG binding domain protein 3 like 3)
- MBD3L4 (methyl-CpG binding domain protein 3 like 4)
- MBD3L5 (methyl-CpG binding domain protein 3 like 5)
- MRS2 (magnesium transporter MRS2)
- MSH6 (mutS homolog 6)
- MYBL2 (MYB proto-oncogene like 2)
- NANOG (Nanog homeobox)
- NANOGNB (NANOG neighbor homeobox)
- NANOGP8 (Nanog homeobox retrogene P8)
- NLRP2 (NLR family pyrin domain containing 2)
- NLRP7 (NLR family pyrin domain containing 7)
- NODAL (nodal growth differentiation factor)
- NUDT15 (nudix hydrolase 15)
- OOEP (oocyte expressed protein)
- ORC1 (origin recognition complex subunit 1)
- POU5F1 (POU class 5 homeobox 1)
- POU5F1B (POU class 5 homeobox 1B)
- PRDM14 (PR/SET domain 14)
- PRR23B (proline rich 23B)
- SALL4 (spalt like transcription factor 4)
- SEPHS1 (selenophosphate synthetase 1)
- SERPINB9 (serpin family B member 9)
- SHPK (sedoheptulokinase)
- SLC7A3 (solute carrier family 7 member 3)
- SP8 (Sp8 transcription factor)
- SPSB2 (splA/ryanodine receptor domain and SOCS box containing 2)
- TEAD4 (TEA domain transcription factor 4)
- TERF1 (telomeric repeat binding factor 1)
- TET1 (tet methylcytosine dioxygenase 1)
- TLE7 (TLE family member 7)
- TMSB15B (thymosin beta 15B)
- TNFRSF8 (TNF receptor superfamily member 8)
- TPRX1 (tetrapeptide repeat homeobox 1)
- TRIM60 (tripartite motif containing 60)
- TRIM64 (tripartite motif containing 64)
- TRIM64B (tripartite motif containing 64B)
- TRIM71 (tripartite motif containing 71)
- TRIM75 (tripartite motif containing 75)
- TRIML2 (tripartite motif family like 2)
- UPP1 (uridine phosphorylase 1)
- USP28 (ubiquitin specific peptidase 28)
- USP44 (ubiquitin specific peptidase 44)
- UTF1 (undifferentiated embryonic cell transcription factor 1)
- VENTX (VENT homeobox)
- VRTN (vertebrae development associated)
- VSIG10 (V-set and immunoglobulin domain containing 10)
- WDHD1 (WD repeat and HMG-box DNA binding protein 1)
- ZFP42 (ZFP42 zinc finger protein)
- ZFP57 (ZFP57 zinc finger protein)
- ZIC3 (Zic family zinc finger 3)
- ZNF296 (zinc finger protein 296)
- ZNF398 (zinc finger protein 398)
- ZNF534 (zinc finger protein 534)
- ZNF600 (zinc finger protein 600)
- ZNF676 (zinc finger protein 676)
- ZNF716 (zinc finger protein 716)
- ZNF723 (zinc finger protein 723)
- ZNF729 (zinc finger protein 729)
- ZNF878 (zinc finger protein 878)
- ZSCAN10 (zinc finger and SCAN domain containing 10)
- ZSCAN2 (zinc finger and SCAN domain containing 2)
- ZYG11A (zyg-11 family member A, cell cycle regulator)

Gene set: LINC01162
